Organism: Homo sapiens
Source: DisGeNET, curated associations
Class: Finding

Associated genes (4):
- SPATA16 (spermatogenesis associated 16): score 0.60; CTD, UNIPROT; 1 papers
- NOS3 (nitric oxide synthase 3): score 0.30; CTD; 1 papers
- NECTIN2 (nectin cell adhesion molecule 2): score 0.30; CTD; 1 papers
- NECTIN3 (nectin cell adhesion molecule 3): score 0.30; CTD; 1 papers

Disease: Globozoospermia
UMLS: C0403825
